PMC11029991__F7
Homo sapiens, Harmonizome dataset PFOCR Pathway Figure Associations 2024

Bioinformatics-based discovery of biomarkers and immunoinflammatory targets in children with cerebral palsy: An observational study (Pathway Figure Optical Character Recognition, )

Study: PMC11029991
Link: https://pfocr.wikipathways.org/figures/PMC11029991__F7.html
Set type: pathway
Association: protein-pathway associations extracted from figures in published literature
Measurement: association by literature curation

Genes (26):
DEPTOR EIF4E FLCN GFAP GRB10 GRB2 GSK3B IL2 IL6 IRF9 JAK1 JAK2 JAK3 LRP5 LRP6 MLST8 MTOR PTEN RHEB RHO RICTOR RNF152 SKP2 SLC3A2 STAM
TYK2
